Sensorineural hearing impairment (part 3 of 3)
Homo sapiens, Human Phenotype Ontology gene annotations

A type of hearing impairment in one or both ears related to an abnormal functionality of the cochlear nerve.

Identifier: HP:0000407
Synonyms: Hearing loss, sensorineural; Sensorineural deafness; Sensorineural hearing loss
Parent terms: is a Hearing impairment; is a Functional abnormality of the inner ear
Child terms with annotated genes: Progressive sensorineural hearing impairment (55); Mixed hearing impairment (42); High-frequency sensorineural hearing impairment (6); Congenital sensorineural hearing impairment (60); Low-frequency sensorineural hearing impairment (4); Mild neurosensory hearing impairment (2); Adult onset sensorineural hearing impairment (5); Bilateral sensorineural hearing impairment (98); Severe sensorineural hearing impairment (14); Childhood onset sensorineural hearing impairment (18); Profound sensorineural hearing impairment (12); Old-aged sensorineural hearing impairment (1)

Genes with this phenotype in their diseases, continued:
- TPM2: arthrogryposis, distal, type 1A (OMIM:108120, very rare)
- PHEX: X-linked hypophosphatemia (ORPHA:89936, very rare)
- LHX4: Hypothyroidism due to deficient transcription factors involved in pituitary development or function (ORPHA:226307, occasional)
- SALL1: Townes-Brocks syndrome 1 (OMIM:107480, 17/21)
- IARS1: Growth delay-intellectual disability-hepatopathy syndrome (ORPHA:541423, occasional); growth retardation, intellectual developmental disorder, hypotonia, and hepatopathy (OMIM:617093, 1/3)
- ZIC1: craniosynostosis 6 (OMIM:616602, 1/9)
- KMT2D: Kabuki syndrome 1 (OMIM:147920, 6/6); Kabuki syndrome (ORPHA:2322, frequent)
- WFS1: Wolfram syndrome (ORPHA:3463, very frequent); Wolfram-like syndrome (OMIM:614296, 4/5); Wolfram syndrome 1 (OMIM:222300, 6/10)
- DNAJC30: Williams syndrome (ORPHA:904, frequent)
- ATP5PO: Isolated ATP synthase deficiency (ORPHA:254913, occasional)
- AFF4: Cognitive impairment-coarse facies-heart defects-obesity-pulmonary involvement-short stature-skeletal dysplasia syndrome (ORPHA:444077, occasional)
- FGFR1: Lobar holoprosencephaly (ORPHA:93924, frequent); hypogonadotropic hypogonadism 2 with or without anosmia (OMIM:147950); Septo-optic dysplasia spectrum (ORPHA:3157, occasional); 2 more
- GAS2 (growth arrest specific 2): hearing loss, autosomal recessive 125 (OMIM:620877, 4/4)
- TIMMDC1: Isolated complex I deficiency (ORPHA:2609, very frequent); mitochondrial complex I deficiency, nuclear type 31 (OMIM:618251, 1/3)
- LRP2: Donnai-Barrow syndrome (ORPHA:2143, very frequent); Donnai-Barrow syndrome (OMIM:222448, 15/15)
- CYP7B1: Autosomal recessive spastic paraplegia type 5A (ORPHA:100986, very rare); hereditary spastic paraplegia 5A (OMIM:270800, occasional)
- RP2: Retinitis pigmentosa (ORPHA:791, very frequent)
- PEX1: Infantile Refsum disease (ORPHA:772, frequent); Deafness-enamel hypoplasia-nail defects syndrome (ORPHA:3220, very frequent); Neonatal adrenoleukodystrophy (ORPHA:44, very frequent); 4 more
- SLITRK6: high myopia-sensorineural deafness syndrome (OMIM:221200, 7/7)
- MTSS2: intellectual developmental disorder with ocular anomalies and distinctive facial features (OMIM:620086, 2/4)
- NAA80: auroneurodental syndrome (OMIM:620830, 2/2)
- GJB3: autosomal recessive nonsyndromic hearing loss 1A (OMIM:220290)
- DCC: Horizontal gaze palsy with progressive scoliosis (ORPHA:2744, occasional); Kallmann syndrome (ORPHA:478, occasional)
- MPDZ: hydrocephalus, nonsyndromic, autosomal recessive 2 (OMIM:615219, very rare)
- GGPS1: muscular dystrophy, congenital hearing loss, and ovarian insufficiency syndrome (OMIM:619518, 10/11)
- BRD4: Cornelia de Lange syndrome (ORPHA:199, frequent)
- LIG3: Mitochondrial neurogastrointestinal encephalomyopathy (ORPHA:298, frequent)
- ALG11: ALG11-congenital disorder of glycosylation (OMIM:613661, 2/2)
- OSBPL2: autosomal dominant nonsyndromic hearing loss 67 (OMIM:616340); dyschromatosis, ichthyosis, deafness, and atopic disease (OMIM:621400, 2/2)
- PROK2: Kallmann syndrome (ORPHA:478, occasional)
- ATP5MK: Isolated ATP synthase deficiency (ORPHA:254913, occasional)
- GBA1: Gaucher disease-ophthalmoplegia-cardiovascular calcification syndrome (ORPHA:2072, occasional)
- MT-TE: Myopathy and diabetes mellitus (ORPHA:2596, very rare)
- IGBP1: Corpus callosum agenesis-intellectual disability-coloboma-micrognathia syndrome (ORPHA:52055, very frequent); corpus callosum, agenesis of, with impaired intellectual development, ocular coloboma, and micrognathia (OMIM:300472, 1/2)
- NDUFA1 (NADH:ubiquinone oxidoreductase subunit A1): Isolated complex I deficiency (ORPHA:2609, very frequent)
- RPS28 (ribosomal protein S28): Diamond-Blackfan anemia 15 with mandibulofacial dysostosis (OMIM:606164, 1/2)
- ERCC4: Xeroderma pigmentosum (ORPHA:910, frequent)
- RHO: Retinitis pigmentosa (ORPHA:791, very frequent)
- SOX2: Septo-optic dysplasia spectrum (ORPHA:3157, occasional); anophthalmia/microphthalmia-esophageal atresia syndrome (OMIM:206900)
- BMP4: Stickler syndrome type 2 (ORPHA:90654, very frequent); Microphthalmia with brain and digit anomalies (ORPHA:139471, occasional)
- SH2B1: Proximal 16p11.2 microdeletion syndrome (ORPHA:261197, occasional)
- COL27A1: Steel syndrome (OMIM:615155, very rare)
- GJA8: chromosome 1q21.1 deletion syndrome (OMIM:612474, 1/21)
- GIPC3: autosomal recessive nonsyndromic hearing loss 15 (OMIM:601869, 17/17)
- MT-TS1: MERRF syndrome (OMIM:545000); MERRF (ORPHA:551, very frequent); MELAS (ORPHA:550, frequent); 2 more
- FGF10: Lacrimoauriculodentodigital syndrome (ORPHA:2363, occasional)
- ERBB2: visceral neuropathy, familial, 2, autosomal recessive (OMIM:619465, 2/2)
- SLC6A1: Proximal 3p25.3 microdeletion syndrome (ORPHA:435638, occasional)
- IMPG2: Retinitis pigmentosa (ORPHA:791, very frequent)
- SPATA7: Retinitis pigmentosa (ORPHA:791, very frequent)
- ZNF699: DEGCAGS syndrome (OMIM:619488, 2/13)
- CD164: autosomal dominant nonsyndromic hearing loss 66 (OMIM:616969, 11/11)
- SLC7A14: Retinitis pigmentosa (ORPHA:791, very frequent)
- HSPG2: 1p36 deletion syndrome (ORPHA:1606, occasional)
- SETD2: Rabin-Pappas syndrome (OMIM:620155, 6/8)
- SLC29A3: H syndrome (OMIM:602782, 8/11)
- PIGV: hyperphosphatasia with impaired intellectual development syndrome 1 (OMIM:239300, 2/3)
- HS2ST1: neurofacioskeletal syndrome with or without renal agenesis (OMIM:619194, 1/3)
- EPS15L1 (epidermal growth factor receptor pathway substrate 15 like 1): Isolated split hand-split foot malformation (ORPHA:2440, occasional)
- SCO1: mitochondrial complex IV deficiency, nuclear type 1 (OMIM:220110)
- FGFRL1: Wolf-Hirschhorn syndrome (OMIM:194190, 15%)
- WBP4: NEURODEVELOPMENTAL DISORDER WITH HYPOTONIA, FEEDING DIFFICULTIES, FACIAL DYSMORPHISM, AND BRAIN ABNORMALITIES (OMIM:620852, 1/7)
- NDUFAF8: Isolated complex I deficiency (ORPHA:2609, very frequent)
- PTPN11: Noonan syndrome with multiple lentigines (ORPHA:500, very frequent); Noonan syndrome (ORPHA:648, occasional); LEOPARD syndrome 1 (OMIM:151100); 1 more
- RIPOR2: autosomal dominant nonsyndromic hearing loss 21 (OMIM:607017)
- SNAI2: Waardenburg syndrome type 2 (ORPHA:895, frequent)
- SIX3: Midline interhemispheric variant of holoprosencephaly (ORPHA:93926, frequent); Lobar holoprosencephaly (ORPHA:93924, frequent); Alobar holoprosencephaly (ORPHA:93925, frequent); 1 more
- HACE1 (HECT domain and ankyrin repeat containing E3 ubiquitin protein ligase 1): Spastic paraplegia-severe developmental delay-epilepsy syndrome (ORPHA:464282, frequent); spastic paraplegia-severe developmental delay-epilepsy syndrome (OMIM:616756, 3/8)
- CC2D2A: Retinitis pigmentosa (ORPHA:791, very frequent)
- LRP4: Sclerosteosis (ORPHA:3152, frequent)
- SKI: 1p36 deletion syndrome (ORPHA:1606, occasional)
- SOX10: PCWH syndrome (OMIM:609136, 2/2); Waardenburg syndrome type 4C (OMIM:613266); Kallmann syndrome (ORPHA:478, occasional); 2 more
- RNU6-2 (RNA, U6 small nuclear 2): Retinitis pigmentosa (ORPHA:791, very frequent)
- IGF1: Growth delay due to insulin-like growth factor type 1 deficiency (ORPHA:73272, very frequent); growth delay due to insulin-like growth factor type 1 deficiency (OMIM:608747, 1/1)
- PRPF4: Retinitis pigmentosa (ORPHA:791, very frequent)
- VEZF1: Familial isolated dilated cardiomyopathy (ORPHA:154, occasional)
- DGUOK: autosomal recessive progressive external ophthalmoplegia with mitochondrial DNA deletions 4 (OMIM:617070, 1/6)
- LHFPL5: autosomal recessive nonsyndromic hearing loss 67 (OMIM:610265, 13/13)
- CLIC5: autosomal recessive nonsyndromic hearing loss 103 (OMIM:616042, 2/2)
- KCNJ10: EAST syndrome (ORPHA:199343, very frequent); autosomal recessive nonsyndromic hearing loss 4 (OMIM:600791, 10/10); EAST syndrome (OMIM:612780, 5/5); 1 more
- MICOS13: combined oxidative phosphorylation deficiency 37 (OMIM:618329, 2/3)
- DUOXA2 (dual oxidase maturation factor 2): Familial thyroid dyshormonogenesis (ORPHA:95716, very rare)
- NOTCH3: autosomal recessive cerebral arteriopathy with subcortical infarcts and leukoencephalopathy 1 (OMIM:621295, 1/17); Lateral meningocele syndrome (ORPHA:2789, occasional)
- RASA2: Noonan syndrome (ORPHA:648, occasional)
- HSD17B10: HSD10 mitochondrial disease (OMIM:300438)
- SUCLG1: Fatal infantile lactic acidosis with methylmalonic aciduria (ORPHA:17, occasional)
- OTOGL: autosomal recessive nonsyndromic hearing loss 84B (OMIM:614944, 7/7)
- PPP1R15B: Primary microcephaly-mild intellectual disability-young-onset diabetes syndrome (ORPHA:391408, occasional); microcephaly, short stature, and impaired glucose metabolism 2 (OMIM:616817, occasional)
- PGM3: PGM3-CDG (ORPHA:443811, occasional); immunodeficiency 23 (OMIM:615816, 4/8)
- ATP5F1D: Isolated ATP synthase deficiency (ORPHA:254913, occasional)
- TBCK: TBCK-related encephalopathy-severe hypotonia-craniofacial dysmorphism syndrome (ORPHA:488632, very rare)
- ZNF469: Brittle cornea syndrome (ORPHA:90354, frequent)
- OTOG: autosomal recessive nonsyndromic hearing loss 18B (OMIM:614945, 6/6)
- TRPV4 (transient receptor potential cation channel subfamily V member 4): Charcot-Marie-Tooth disease axonal type 2C (OMIM:606071)
- PRKDC: severe combined immunodeficiency due to DNA-PKcs deficiency (OMIM:615966, occasional)
- MEGF8: MEGF8-related Carpenter syndrome (OMIM:614976, 1/5)
- KCNJ16 (potassium inwardly rectifying channel subfamily J member 16): hypokalemic tubulopathy and deafness (OMIM:619406, 8/8)
- ERCC3: xeroderma pigmentosum group B (OMIM:610651); Xeroderma pigmentosum (ORPHA:910, frequent)
- PISD: Liberfarb syndrome (OMIM:618889)
- SLC26A5: autosomal recessive nonsyndromic hearing loss 61 (OMIM:613865)
- BBS2: Retinitis pigmentosa (ORPHA:791, very frequent)
- HOXA11: Radio-ulnar synostosis-amegakaryocytic thrombocytopenia syndrome (ORPHA:71289, occasional); radioulnar synostosis with amegakaryocytic thrombocytopenia 1 (OMIM:605432)
- TWIST1: Saethre-Chotzen syndrome (ORPHA:794, occasional)
- SOST (sclerostin): Sclerosteosis (ORPHA:3152, frequent); Hyperostosis corticalis generalisata (ORPHA:3416, frequent)
- POU3F4: Xq21 microdeletion syndrome (ORPHA:1435, very frequent)
- GMPPB: muscular dystrophy-dystroglycanopathy (congenital with brain and eye anomalies), type A14 (OMIM:615350, 1/8)
- SPTBN4: neurodevelopmental disorder with hypotonia, neuropathy, and deafness (OMIM:617519, 2/5)
- AAAS: Triple A syndrome (ORPHA:869, occasional)
- BTD: biotinidase deficiency (OMIM:253260); Biotinidase deficiency (ORPHA:79241, frequent)
- FRG1: facioscapulohumeral muscular dystrophy 1 (OMIM:158900); Facioscapulohumeral dystrophy (ORPHA:269, frequent)
- PEX13: Infantile Refsum disease (ORPHA:772, frequent); Neonatal adrenoleukodystrophy (ORPHA:44, very frequent); Zellweger syndrome (ORPHA:912, frequent)
- ACOX1: Peroxisomal acyl-CoA oxidase deficiency (ORPHA:2971, very frequent)
- LUZP1: 1p36 deletion syndrome (ORPHA:1606, occasional)
- PCARE: Retinitis pigmentosa (ORPHA:791, very frequent)
- LMNA: Familial isolated dilated cardiomyopathy (ORPHA:154, occasional)
- NF2: Full NF2-related schwannomatosis (ORPHA:637, frequent)
- RIT1: Noonan syndrome (ORPHA:648, occasional)
- REEP6: Retinitis pigmentosa (ORPHA:791, very frequent)
- PGAP2: hyperphosphatasia with impaired intellectual development syndrome 3 (OMIM:614207, 1/2)
- EPRS1: leukodystrophy, hypomyelinating, 15 (OMIM:617951, 1/4)
- MERTK: Retinitis pigmentosa (ORPHA:791, very frequent)
- COL2A1 (collagen type II alpha 1 chain): Stickler syndrome type 1 (ORPHA:90653, frequent); Autosomal dominant otospondylomegaepiphyseal dysplasia (ORPHA:166100, very frequent); spondyloperipheral dysplasia (OMIM:271700); 1 more
- ANKRD1: Familial isolated dilated cardiomyopathy (ORPHA:154, occasional)
- APTX: coenzyme Q10 deficiency, primary, 1 (OMIM:607426)
- RNU12: craniosynostosis-anal anomalies-porokeratosis syndrome (OMIM:603116)
- RGR: Retinitis pigmentosa (ORPHA:791, very frequent)
- CDC42 (cell division cycle 42): Takenouchi-Kosaki syndrome (OMIM:616737, 2/2)
- RAF1: Familial isolated dilated cardiomyopathy (ORPHA:154, occasional); Noonan syndrome with multiple lentigines (ORPHA:500, very frequent); Noonan syndrome (ORPHA:648, occasional)
- TCAP: Familial isolated dilated cardiomyopathy (ORPHA:154, occasional)
- PLN: Familial isolated dilated cardiomyopathy (ORPHA:154, occasional)
- TBL1Y: Y-linked deafness 2 (OMIM:400047)
- MRPS2: combined oxidative phosphorylation deficiency 36 (OMIM:617950, 2/2)
- TMEM216 (transmembrane protein 216): Retinitis pigmentosa (ORPHA:791, very frequent)
- RBSN: congenital myelofibrosis with anemia, neutropenia, developmental delay, and ocular abnormalities (OMIM:620939, 1/2)
- ARL6: Retinitis pigmentosa (ORPHA:791, very frequent)
- ZSCAN10: otofacial neurodevelopmental syndrome (OMIM:620910, 1/1)
- NDUFS7 (NADH:ubiquinone oxidoreductase core subunit S7): Isolated complex I deficiency (ORPHA:2609, very frequent)
- KIF7: Acrocallosal syndrome (ORPHA:36, occasional)
- KCNAB2: 1p36 deletion syndrome (ORPHA:1606, occasional)
- KIAA0586: Joubert syndrome 23 (OMIM:616490, 1/9)
- HS6ST1: Kallmann syndrome (ORPHA:478, occasional)
- ZFX: intellectual developmental disorder, X-linked, syndromic 37 (OMIM:301118, 6/18)
- NMNAT1: spondyloepiphyseal dysplasia, sensorineural hearing loss, impaired intellectual development, and leber congenital amaurosis (OMIM:619260, 4/4)
- DMP1: Autosomal recessive hypophosphatemic rickets (ORPHA:289176, very frequent); hypophosphatemic rickets, autosomal recessive, 1 (OMIM:241520)
- NDUFAF1: Isolated complex I deficiency (ORPHA:2609, very frequent)
- BAG5: Familial isolated dilated cardiomyopathy (ORPHA:154, occasional)
- AIFM1: Charcot-Marie-Tooth disease X-linked recessive 4 (OMIM:310490, 3/7)
- CLTC: intellectual developmental disorder, autosomal dominant 56 (OMIM:617854, 1/12)
- HNRNPK (heterogeneous nuclear ribonucleoprotein K): Au-Kline syndrome (OMIM:616580, 1/2); Neurodevelopmental disorder-craniofacial dysmorphism-cardiac defect-skeletal anomalies syndrome due to a point mutation (ORPHA:453504, occasional); Neurodevelopmental disorder-craniofacial dysmorphism-cardiac defect-skeletal anomalies syndrome due to 9q21.3 microdeletion (ORPHA:352665, occasional)
- KIAA1549: Retinitis pigmentosa (ORPHA:791, very frequent)
- PTRH2: neurologic, endocrine, and pancreatic disease, multisystem, infantile-onset 1 (OMIM:616263, 2/2); Infantile multisystem neurologic-endocrine-pancreatic disease (ORPHA:456312, very frequent)
- AMMECR1: midface hypoplasia, hearing impairment, elliptocytosis, and nephrocalcinosis (OMIM:300990)
- TNNT2: Familial isolated dilated cardiomyopathy (ORPHA:154, occasional)
- PEX12: Infantile Refsum disease (ORPHA:772, frequent); Neonatal adrenoleukodystrophy (ORPHA:44, very frequent); Zellweger syndrome (ORPHA:912, frequent); 1 more
- MARS2: combined oxidative phosphorylation defect type 25 (OMIM:616430, 2/2)
- SGCD: Familial isolated dilated cardiomyopathy (ORPHA:154, occasional)
- USH1C: Usher syndrome type 1B (OMIM:276900, 1/1); autosomal recessive nonsyndromic hearing loss 18A (OMIM:602092); Usher syndrome type 1 (ORPHA:231169, very frequent)
- SOS1 (SOS Ras/Rac guanine nucleotide exchange factor 1): Noonan syndrome (ORPHA:648, occasional)
- ARNT2: Septo-optic dysplasia spectrum (ORPHA:3157, occasional)
- ADGRV1: Usher syndrome type 2 (ORPHA:231178, very frequent)
- MAP3K7: Frontometaphyseal dysplasia (ORPHA:1826, frequent); frontometaphyseal dysplasia 2 (OMIM:617137, 15/16)
- FGF8: Midline interhemispheric variant of holoprosencephaly (ORPHA:93926, frequent); Lobar holoprosencephaly (ORPHA:93924, frequent); Alobar holoprosencephaly (ORPHA:93925, frequent); 3 more
- PEX26: Infantile Refsum disease (ORPHA:772, frequent); Neonatal adrenoleukodystrophy (ORPHA:44, very frequent); peroxisome biogenesis disorder 7B (OMIM:614873); 1 more
- CCDC141: Kallmann syndrome (ORPHA:478, occasional)
- AFG3L2: optic atrophy 12 (OMIM:618977, 4/22)
- EDNRB (endothelin receptor type B): Waardenburg syndrome type 4A (OMIM:277580); Waardenburg syndrome type 2 (ORPHA:895, frequent)
- ESPN: autosomal recessive nonsyndromic hearing loss 36 (OMIM:609006); Usher syndrome type 1 (ORPHA:231169, very frequent)
- HDAC8: Cornelia de Lange syndrome (ORPHA:199, frequent)
- ATPAF2: Isolated ATP synthase deficiency (ORPHA:254913, occasional)
- BICRA: Coffin-Siris syndrome 12 (OMIM:619325, 1/12)
- RFT1: RFT1-congenital disorder of glycosylation (OMIM:612015, 3/3)
- CASZ1: 1p36 deletion syndrome (ORPHA:1606, occasional)
- SPNS2: hearing loss, autosomal recessive 115 (OMIM:618457, 1/1)
- ARID1B (AT-rich interaction domain 1B): 6q25.2q25.3 microdeletion syndrome (ORPHA:251056, very frequent)
- AGBL5 (AGBL carboxypeptidase 5): Retinitis pigmentosa (ORPHA:791, very frequent)
- CRLS1: combined oxidative phosphorylation deficiency 57 (OMIM:620167, 1/4)
- STXBP2: Familial hemophagocytic lymphohistiocytosis (ORPHA:540, very rare)
- KLC4: early-childhood-onset neurodegeneration with retinitis pigmentosa, sensorineural hearing loss, and demyelinating peripheral neuropathy (OMIM:621129, 3/3)
- DDB2: Xeroderma pigmentosum (ORPHA:910, frequent)
- TTN: Familial isolated dilated cardiomyopathy (ORPHA:154, occasional)
- COL9A3: Stickler syndrome, type 6 (OMIM:620022, 3/3); Autosomal recessive Stickler syndrome (ORPHA:250984, very frequent)
- JAG1: Deafness, Congenital Heart Defects, and Posterior Embryotoxon (OMIM:617992, 6/7)
- GRHL2: nail and teeth abnormalities-marginal palmoplantar keratoderma-oral hyperpigmentation syndrome (OMIM:616029, 3/6); autosomal dominant nonsyndromic hearing loss 28 (OMIM:608641)
- CDHR1: Retinitis pigmentosa (ORPHA:791, very frequent)
- LRP5: Hyperostosis corticalis generalisata (ORPHA:3416, frequent); Endosteal hyperostosis, Worth type (ORPHA:2790, occasional); autosomal dominant osteosclerosis, Worth type (OMIM:144750)
- MT-TN: mitochondrial complex IV deficiency, nuclear type 1 (OMIM:220110)
- IFT88: Retinitis pigmentosa (ORPHA:791, very frequent)
- FAS: Vogt-Koyanagi-Harada disease (ORPHA:3437, frequent)
- PPIP5K2: hearing loss, autosomal recessive 100 (OMIM:618422, 12/12)
- PEX5: Infantile Refsum disease (ORPHA:772, frequent); Neonatal adrenoleukodystrophy (ORPHA:44, very frequent); Zellweger syndrome (ORPHA:912, frequent)
- HLA-DPA1 (major histocompatibility complex, class II, DP alpha 1): Granulomatosis with polyangiitis (ORPHA:900, occasional)
- PAN2: developmental delay with variable cardiac and renal congenital anomalies and dysmorphic facies (OMIM:621384, 5/5)
- MMP23B: 1p36 deletion syndrome (ORPHA:1606, occasional)
- UNC13D: Familial hemophagocytic lymphohistiocytosis (ORPHA:540, very rare)
- MRPS28: combined oxidative phosphorylation deficiency 47 (OMIM:618958, 1/1)
- ALG12: ALG12-CDG (ORPHA:79324, occasional); ALG12-congenital disorder of glycosylation (OMIM:607143)
- RPL3L: Familial isolated dilated cardiomyopathy (ORPHA:154, occasional)
- UQCC2: mitochondrial complex III deficiency nuclear type 7 (OMIM:615824, 1/1)
- TUBB3: Cortical dysgenesis with pontocerebellar hypoplasia due to TUBB3 mutation (ORPHA:300570, occasional)
- NOTCH2NLC: oculopharyngodistal myopathy 3 (OMIM:619473, 1/7)
- PTPN22: Vogt-Koyanagi-Harada disease (ORPHA:3437, frequent); Granulomatosis with polyangiitis (ORPHA:900, occasional)
- POLD1: immunodeficiency 120 (OMIM:620836, 1/2); mandibular hypoplasia-deafness-progeroid syndrome (OMIM:615381, 4/4)
- BUD13: achalasia-progeroid syndrome (OMIM:621123, 5/5)
- FOXI1: autosomal recessive nonsyndromic hearing loss 4 (OMIM:600791, 10/10); Pendred syndrome (ORPHA:705, very frequent)
- MITF: Waardenburg syndrome type 2A (OMIM:193510, 12/14); Waardenburg syndrome type 2 (ORPHA:895, frequent)
- TRAPPC4: neurodevelopmental disorder with epilepsy, spasticity, and brain atrophy (OMIM:618741, 2/6)
- PDZD7 (PDZ domain containing 7): hearing loss, autosomal recessive 57 (OMIM:618003, 2/2); Usher syndrome type 2 (ORPHA:231178, very frequent)
- SUMF1: Multiple sulfatase deficiency (ORPHA:585, frequent)
- ATRX (ATRX chromatin remodeler): X-linked alpha-thalassemia-intellectual disability syndrome (ORPHA:847, occasional); intellectual disability-hypotonic facies syndrome, X-linked, 1 (OMIM:309580); alpha-thalassemia/impaired intellectual development syndrome, X-linked (OMIM:301040)
- SLC5A5: Familial thyroid dyshormonogenesis (ORPHA:95716, very rare)
- AK2 (adenylate kinase 2): reticular dysgenesis (OMIM:267500, 11/11)
- TANGO2: Recurrent metabolic encephalomyopathic crises-rhabdomyolysis-cardiac arrhythmia-intellectual disability syndrome (ORPHA:480864, very rare); recurrent metabolic encephalomyopathic crises-rhabdomyolysis-cardiac arrhythmia-intellectual disability syndrome (OMIM:616878, 3/11)
- SAG: Retinitis pigmentosa (ORPHA:791, very frequent)
- IMPG1: Retinitis pigmentosa (ORPHA:791, very frequent)
- DES: Familial isolated dilated cardiomyopathy (ORPHA:154, occasional)
- MYCN: Feingold syndrome type 1 (ORPHA:391641, occasional)
- PCDH15: autosomal recessive nonsyndromic hearing loss 23 (OMIM:609533, 8/8); Usher syndrome type 1 (ORPHA:231169, very frequent)
- CEACAM16: hearing loss, autosomal recessive 113 (OMIM:618410, 7/7); autosomal dominant nonsyndromic hearing loss 4B (OMIM:614614, 10/10)
- HDAC4: 2q37 microdeletion syndrome (OMIM:600430, occasional)
- RPL17: Diamond-Blackfan anemia 22 (OMIM:621262, 1/2)
- SNUPN: muscular dystrophy, limb-girdle, autosomal recessive 29 (OMIM:620793, 1/1)
- MT-ND4: MELAS (ORPHA:550, frequent); Mitochondrial DNA-associated Leigh syndrome (ORPHA:255210, occasional)
- GNB1: intellectual developmental disorder, autosomal dominant 42 (OMIM:616973, 1/13)
- CRX: Retinitis pigmentosa (ORPHA:791, very frequent)
- PNPLA2: Primary triglyceride deposit cardiomyovasculopathy (ORPHA:565612, occasional); Neutral lipid storage disease with myopathy (ORPHA:98908, occasional); neutral lipid storage myopathy (OMIM:610717, occasional)
- GNAS (GNAS complex locus): Pseudohypoparathyroidism type 1A (ORPHA:79443, occasional)
- ARX: intellectual disability, X-linked, with or without seizures, ARX-related (OMIM:300419, 1/4)
- YAP1: Uveal coloboma-cleft lip and palate-intellectual disability (ORPHA:1473, very frequent)
- TAOK1: developmental delay with or without intellectual impairment or behavioral abnormalities (OMIM:619575, 1/8)
- LHX3: Non-acquired combined pituitary hormone deficiency-sensorineural hearing loss-spine abnormalities syndrome (ORPHA:231720, very frequent); Hypothyroidism due to deficient transcription factors involved in pituitary development or function (ORPHA:226307, occasional); non-acquired combined pituitary hormone deficiency with spine abnormalities (OMIM:221750)
- MYH9: macrothrombocytopenia and granulocyte inclusions with or without nephritis or sensorineural hearing loss (OMIM:155100, 1/11); MYH9-related syndromic thrombocytopenia (ORPHA:182050, frequent)
- ATP5F1A: Isolated ATP synthase deficiency (ORPHA:254913, occasional)
- ABCC6: Generalized arterial calcification of infancy (ORPHA:51608, occasional)
- SLC6A11: Proximal 3p25.3 microdeletion syndrome (ORPHA:435638, occasional)
- TIMM8A: Mohr-Tranebjaerg syndrome (ORPHA:52368, frequent)
- DHCR7: Smith-Lemli-Opitz syndrome (ORPHA:818, occasional)
- FLNB: spondylocarpotarsal synostosis syndrome (OMIM:272460)
- PDE6A: Retinitis pigmentosa (ORPHA:791, very frequent)
- SIN3A: chromosome 15q24 deletion syndrome (OMIM:613406, 1/11)
- PERP: Mutilating palmoplantar keratoderma with periorificial keratotic plaques (ORPHA:659, frequent)
- IDH3A: Retinitis pigmentosa (ORPHA:791, very frequent)
- OFD1: Retinitis pigmentosa (ORPHA:791, very frequent)
- DSP: Familial isolated dilated cardiomyopathy (ORPHA:154, occasional)
- XPNPEP3: nephronophthisis-like nephropathy 1 (OMIM:613159, 2/5)
- MAFB: Duane retraction syndrome (ORPHA:233, frequent)
- TWNK (twinkle mtDNA helicase): sensory ataxic neuropathy, dysarthria, and ophthalmoparesis (OMIM:607459, 1/7)

Genes in whose patients this phenotype was looked for and not seen (8):
- CDK5RAP2 : microcephaly 3, primary, autosomal recessive (OMIM:604804, 0/1)
- COL4A3 : Benign Familial Hematuria 2 (OMIM:620320, 0/9)
- PRDM12 (PR/SET domain 12): congenital insensitivity to pain-hypohidrosis syndrome (OMIM:616488, 0/20)
- MAP2K1 : cardiofaciocutaneous syndrome 1 (OMIM:115150, 0/1)
- MAP2K2 (mitogen-activated protein kinase kinase 2): cardiofaciocutaneous syndrome 1 (OMIM:115150, 0/1)
- KRAS : cardiofaciocutaneous syndrome 1 (OMIM:115150, 0/1)
- BRAF : cardiofaciocutaneous syndrome 1 (OMIM:115150, 0/1)
- ESPN : autosomal dominant nonsyndromic deafness 91 (OMIM:621556, 0/4)

Further genes annotated to more specific terms (116):
- ADCY1 (adenylate cyclase 1)
- TAC3 (tachykinin precursor 3)
- YARS1 (tyrosyl-tRNA synthetase 1)
- HGF (hepatocyte growth factor)
- CAT (catalase)
- COA8 (cytochrome c oxidase assembly factor 8)
- TARDBP (TAR DNA binding protein)
- MYO3A (myosin IIIA)
- ESRP1 (epithelial splicing regulatory protein 1)
- SETBP1 (SET binding protein 1)
- DKK1 (dickkopf Wnt signaling pathway inhibitor 1)
- ROR1 (ROR family WNT receptor 1)
- ITGA2 (integrin subunit alpha 2)
- NHLH2 (nescient helix-loop-helix 2)
- MYO15A (myosin XVA)
- NEUROG1 (neurogenin 1)
- ATG7 (autophagy related 7)
- VSX1 (visual system homeobox 1)
- KISS1R (KISS1 receptor)
- CDK5RAP2 (CDK5 regulatory subunit associated protein 2)
- FKBP14 (FKBP prolyl isomerase 14)
- NSMF (NMDA receptor synaptonuclear signaling and neuronal migration factor)
- SGMS2 (sphingomyelin synthase 2)
- GSDME (gasdermin E)
- ARSL (arylsulfatase L)
- RNF113A (ring finger protein 113A)
- GNRHR (gonadotropin releasing hormone receptor)
- GTF2H5 (general transcription factor IIH subunit 5)
- KIF21A (kinesin family member 21A)
- TBK1 (TANK binding kinase 1)
- PORCN (porcupine O-acyltransferase)
- KISS1 (KiSS-1 metastasis suppressor)
- SQSTM1 (sequestosome 1)
- NUTM2B-AS1 (NUTM2B antisense RNA 1)
- MPLKIP (M-phase specific PLK1 interacting protein)
- GTF2E2 (general transcription factor IIE subunit 2)
- MT-CYB (mitochondrially encoded cytochrome b)
- PSAP (prosaposin)
- SPTBN1 (spectrin beta, non-erythrocytic 1)
- DAP3 (death associated protein 3)
- VCP (valosin containing protein)
- RDX (radixin)
- SCD5 (stearoyl-CoA desaturase 5)
- DSPP (dentin sialophosphoprotein)
- CIB2 (calcium and integrin binding family member 2)
- ITGB3 (integrin subunit beta 3)
- LARS2 (leucyl-tRNA synthetase 2, mitochondrial)
- ADAMTSL1 (ADAMTS like 1)
- FUS (FUS DNA/RNA binding protein)
- RECQL4 (RecQ like helicase 4)
- GRXCR1 (glutaredoxin and cysteine rich domain containing 1)
- GPSM2 (G protein signaling modulator 2)
- MT-TC (mitochondrially encoded tRNA cysteine)
- EBF3 (EBF transcription factor 3)
- NDE1 (nudE neurodevelopment protein 1)
- ARSA (arylsulfatase A)
- DNAJC19 (DnaJ heat shock protein family (Hsp40) member C19)
- PRG4 (proteoglycan 4)
- GP1BA (glycoprotein Ib platelet subunit alpha)
- PHOX2A (paired like homeobox 2A)
- SLC30A9 (solute carrier family 30 member 9)
- RBMX (RNA binding motif protein X-linked)
- MARVELD2 (MARVEL domain containing 2)
- FOXP2 (forkhead box P2)
- B3GALT6 (beta-1,3-galactosyltransferase 6)
- KYNU (kynureninase)
- ATP6V0A4 (ATPase H+ transporting V0 subunit a4)
- TUBA1A (tubulin alpha 1a)
- LRTOMT (leucine rich transmembrane and O-methyltransferase domain containing)
- ACTG1 (actin gamma 1)
- GIPC1 (GIPC PDZ domain containing family member 1)
- TRIOBP (TRIO and F-actin binding protein)
- NAXD (NAD(P)HX dehydratase)
- COL25A1 (collagen type XXV alpha 1 chain)
- SYNE4 (spectrin repeat containing nuclear envelope family member 4)
- P2RX2 (purinergic receptor P2X 2)
- CARS1 (cysteinyl-tRNA synthetase 1)
- CHSY1 (chondroitin sulfate synthase 1)
- FAM20C (FAM20C golgi associated secretory pathway kinase)
- MPZL2 (myelin protein zero like 2)
- COX16 (cytochrome c oxidase assembly factor COX16)
- LOXHD1 (lipoxygenase homology PLAT domains 1)
- NARS2 (asparaginyl-tRNA synthetase 2, mitochondrial)
- RDH5 (retinol dehydrogenase 5)
- TARS1 (threonyl-tRNA synthetase 1)
- GRXCR2 (glutaredoxin and cysteine rich domain containing 2)
- MRPS7 (mitochondrial ribosomal protein S7)
- KCNQ1 (potassium voltage-gated channel subfamily Q member 1)
- DBR1 (debranching RNA lariats 1)
- ABCD3 (ATP binding cassette subfamily D member 3)
- TUBB2B (tubulin beta 2B class IIb)
- SARDH (sarcosine dehydrogenase)
- PAX1 (paired box 1)
- MCM2 (minichromosome maintenance complex component 2)
- MAP1B (microtubule associated protein 1B)
- GP1BB (glycoprotein Ib platelet subunit beta)
- PTBP1 (polypyrimidine tract binding protein 1)
- CD109 (CD109 molecule)
- MT-TL2 (mitochondrially encoded tRNA leucine 2 (CUN))
- MPEG1 (macrophage expressed 1)
- ITGA2B (integrin subunit alpha 2b)
- RILPL1 (Rab interacting lysosomal protein like 1)
- CEP250 (centrosomal protein 250)
- CDH11 (cadherin 11)
- FBXW7 (F-box and WD repeat domain containing 7)
- GREB1L (GREB1 like retinoic acid receptor coactivator)
- MYH14 (myosin heavy chain 14)
- SLC12A2 (solute carrier family 12 member 2)
- RNU5B-1 (RNA, U5B small nuclear 1)
- PIGB (phosphatidylinositol glycan anchor biosynthesis class B)
- GNRH1 (gonadotropin releasing hormone 1)
- KCNE1 (potassium voltage-gated channel subfamily E regulatory subunit 1)
- HOXA2 (homeobox A2)
- ZMPSTE24 (zinc metallopeptidase STE24)
- IKZF2 (IKAROS family zinc finger 2)
- RTTN (rotatin)
